Gene list: carnitine metabolic process (GO:0009437)
Species: Caenorhabditis elegans
Database: WormEnrichr library Coexpression Predicted GO Biological Process 2018
Set type: genes predicted for the term from their co-expression with genes already linked to it

Genes (179):
aat-3, acdh-10, acdh-7, acl-12, acox-1.1, acox-1.6, acox-3, ajm-1, apa-2, atg-2, atgp-1, B0395.3, C14B9.2, C17C3.1, C37C3.2, cam-1, cas-1, cdf-2, cebp-1, chd-3, clec-78, clp-4, col-76, cpt-1, cpt-2,
cpt-4, crb-1, crt-1, cst-2, ctl-1, ctl-2, cup-16, cwn-1, cyp-33C7, cyp-34A2, cyp-34A5, cyp-34A9, cysl-1, D2021.4, D2030.2, D2063.1, dach-1, daf-22, daf-3, daf-8, dao-3, dcar-1, decr-1.1, dhs-28, dif-1,
dlg-1, dnj-7, dpy-23, ebax-1, ech-1.1, ech-8, eef-1A.2, egl-44, elt-7, epg-7, epi-1, eps-8, F10D7.3, F25E2.3, F41E7.2, F47E1.2, F54D1.6, fat-5, ftn-1, gana-1, gbh-2, gck-4, gcp-2.1, gid-2, gob-1,
gpdh-2, grh-1, hacl-1, hif-1, hlb-1, hsp-3, hxk-3, ikb-1, ipla-2, K05B2.4, K11G12.6, klc-2, kpc-1, lam-1, lam-2, ldb-1, let-413, lfe-2, lgmn-1, lin-17, lonp-2, lrk-1, lrp-2, maoc-1, mca-1,
mdt-15, mecr-2, mml-1, mrp-1, mrp-5, myrf-2, nas-5, ncr-1, nhr-3, nhr-69, nhx-4, nid-1, nsy-1, ogt-1, paf-2, pat-3, pbo-4, pck-2, pcp-5, pdi-2, pek-1, pgph-3, pkn-1, plx-2, prk-2,
prx-1, prx-11, prx-13, prx-5, prx-6, R08F11.1, R09E10.5, R11F4.1, sea-2, sec-16A.2, sgk-1, shn-1, siah-1, sid-3, sli-1, sma-1, sma-10, sma-9, snx-17, spc-1, sulp-2, sulp-8, sup-37, swt-1, syg-1,
syx-2, T04B8.5, tag-123, tag-196, tbc-14, ten-1, tln-1, toca-1, ttm-5, tub-2, uggt-1, unc-116, unc-33, unc-44, unc-51, unc-53, vab-19, ver-3, vglu-2, vhp-1, Y105E8B.9, Y32F6B.1, Y47G6A.5, Y4C6B.2, Y87G2A.2,
yap-1, zipt-2.1, ZK550.6, zoo-1
